microRNA set: regulation of Wnt signaling pathway, planar cell polarity pathway (GO:2000095)
Species: Homo sapiens
Database: miEAA, GO Annotations indirect mature

microRNAs (62):
hsa-miR-124-3p hsa-miR-1249-5p hsa-miR-1321 hsa-miR-149-3p hsa-miR-151a-5p hsa-miR-151b hsa-miR-192-5p hsa-miR-215-5p hsa-miR-221-5p hsa-miR-3117-5p hsa-miR-3121-5p hsa-miR-3123 hsa-miR-3124-3p hsa-miR-3176 hsa-miR-3184-5p hsa-miR-3187-3p hsa-miR-335-5p hsa-miR-3663-5p hsa-miR-3922-3p hsa-miR-3925-5p hsa-miR-3927-3p hsa-miR-423-5p hsa-miR-4435 hsa-miR-4451 hsa-miR-4510
hsa-miR-4640-5p hsa-miR-4701-5p hsa-miR-4726-5p hsa-miR-4728-5p hsa-miR-4739 hsa-miR-4755-3p hsa-miR-4756-5p hsa-miR-4757-5p hsa-miR-4779 hsa-miR-4781-3p hsa-miR-514a-3p hsa-miR-514b-3p hsa-miR-515-5p hsa-miR-519d-5p hsa-miR-519e-5p hsa-miR-548s hsa-miR-5695 hsa-miR-588 hsa-miR-6127 hsa-miR-6129 hsa-miR-6130 hsa-miR-6131 hsa-miR-6133 hsa-miR-6508-3p hsa-miR-6724-5p
hsa-miR-6744-3p hsa-miR-6757-3p hsa-miR-6773-5p hsa-miR-6785-5p hsa-miR-6797-5p hsa-miR-6831-5p hsa-miR-6832-5p hsa-miR-6843-3p hsa-miR-6848-3p hsa-miR-6878-3p hsa-miR-6883-5p hsa-miR-8073
